receptor signaling protein tyrosine kinase inhibitor activity
Rattus norvegicus, Gene Ontology annotations

Stops, prevents or reduces the activity of a receptor signaling protein tyrosine kinase.

Identifier: GO:0030294
Synonyms: receptor signalling protein tyrosine kinase inhibitor activity
Parent terms: is a protein tyrosine kinase inhibitor activity
Aspect: molecular function
Evidence codes: IDA direct assay; ISO sequence orthology; ISS sequence or structural similarity

Genes annotated directly (3):
- Hyal2 (hyaluronidase 2): enables, ISS; ISO
- Dusp3 (dual specificity phosphatase 3): enables, ISO
- Ahsg (alpha-2-HS-glycoprotein): enables, IDA PMID:2766355
